# mRNA stabilization

Organism: Dictyostelium discoideum
Source: Gene Ontology annotations
Aspect: biological process
Evidence codes: IBA biological aspect of ancestor; IEA electronic annotation; IMP mutant phenotype; ISS sequence or structural similarity

Prevention of degradation of mRNA molecules. In the absence of compensating changes in other processes, the slowing of mRNA degradation can result in an overall increase in the population of active mRNA molecules.

Genes annotated directly (4):
- DDB_G0283719 (DUF1740 family protein): involved in, ISS
- DDB_G0269718 (hypothetical protein): involved in, IBA
- DDB_G0277065 (hypothetical protein): involved in, IEA
- ifkA (GCN2 subfamily protein kinase): acts upstream of or within, IMP PMID:12697064

Identifier: GO:0048255
Parent terms: is a regulation of mRNA stability; is a RNA stabilization; is a negative regulation of mRNA catabolic process
